Organism: Homo sapiens
Source: Human Phenotype Ontology gene annotations

Genes with this phenotype in their diseases (1):
- FLI1 (Fli-1 proto-oncogene, ETS transcription factor): Peripheral primitive neuroectodermal tumor (ORPHA:370348, obligate)

Further genes annotated to more specific terms (62):
ALK, APC2, ASCL1, ATM, BDNF, BMPR1A, BRAF, BRCA2, BRD4, CASZ1, CHEK2, EDN3, EPCAM, GABRD, GDNF, GPC3, GPC4, HACE1, HSPG2, KCNAB2, KIF1B, KRAS, LBX1, LIN28B, LMO1,
LUZP1, MAPRE2, MLH1, MMP23B, MSH2, MSH6, MUTYH, MYCN, MYO1H, NF1, NPAT, NSD1, NUTM1, PALB2, PDPN, PHOX2B, PIK3CA, PMS1, PMS2, POLD1, POLE, PRDM16, PRKCZ, PTPN11, RAF1,
RERE, RET, RPS20, RUNX1, SDHB, SEMA4A, SKI, SPEN, TGFBR2, TUBB, UBE4B, YY1

Phenotype: Peripheral primitive neuroectodermal neoplasm
A primitive neuroectodermal neoplasm that occurs extracranially in soft tissue and bone.
Identifier: HP:0030067
Parent terms: is a Primitive neuroectodermal tumor
Child terms with annotated genes: Neuroblastoma (62)
